# pantothenate biosynthetic process

Organism: Candida parapsilosis CDC317
Source: Gene Ontology annotations
Aspect: biological process
Evidence codes: IEA electronic annotation

The chemical reactions and pathways resulting in the formation of pantothenate, the anion of pantothenic acid. It is a B complex vitamin that is a constituent of coenzyme A and is distributed ubiquitously in foods.

Genes annotated directly (2):
- CPAR2_103670 (uncharacterized protein): acts upstream of or within, IEA
- CPAR2_502770 (2-dehydropantoate 2-reductase): acts upstream of or within, IEA

Identifier: GO:0015940
Synonyms: pantothenate anabolism; pantothenate biosynthesis; pantothenate formation; pantothenate synthesis; vitamin B5 biosynthesis; vitamin B5 biosynthetic process
Parent terms: is a pantothenate metabolic process; is a water-soluble vitamin biosynthetic process; is a modified amino acid biosynthetic process; is a monocarboxylic acid biosynthetic process
